Organism: Mus musculus
Source: Mouse Genome Informatics, Mammalian Phenotype annotations of single-gene genotypes

Genes whose perturbation gives this phenotype (1):
- Dao (D-amino acid oxidase): Dao<G181R>/Dao<G181R> PMID:8100053; Dao<tm1Ttsu>/Dao<tm1Ttsu> PMID:22837388

Phenotype: increased circulating serine level
increase in the amount per unit of blood of serine, 2-amino-3-hydroxypropanoic acid, a non-essential alpha-amino acid that is alanine substituted at position 3 by a hydroxy group
Identifier: MP:0030694
Synonyms: hyperserinaemia; hyperserinemia
Parent terms: is a increased circulating amino acid level; is a increased serine level; is a abnormal circulating serine level
